skeletal muscle satellite cell maintenance involved in skeletal muscle regeneration
Rattus norvegicus, Gene Ontology annotations

Any process by which the number of skeletal muscle satellite cells in a skeletal muscle is maintained during muscle regeneration. There are at least three mechanisms by which this is achieved. Skeletal muscle satellite stem cell asymmetric division ensures satellite stem cell numbers are kept constant. Symmetric division of these cells amplifies the number of skeletal muscle satellite stem cells. Some adult skeletal muscle myoblasts (descendants of activated satellite cells) can develop back into quiescent satellite cells, replenishing the overall pool of satellite cells.

Identifier: GO:0014834
Synonyms: satellite cell compartment self-renewal involved in skeletal muscle regeneration; satellite cell population maintenance
Parent terms: is a maintenance of cell number; part of skeletal muscle tissue regeneration
Aspect: biological process
Evidence codes: IEA electronic annotation; ISO sequence orthology

Genes annotated directly (5):
- Ezh2 (enhancer of zeste 2 polycomb repressive complex 2 subunit): acts upstream of or within, ISO
- Wnt7a (Wnt family member 7A): acts upstream of or within, ISO
- Fzd7 (frizzled class receptor 7): acts upstream of or within, ISO
- Igf1 (insulin-like growth factor 1): involved in, ISO
- Selenon (selenoprotein N): involved in, IEA; ISO
